# phosphatidylinositol 3-kinase complex, class III, type II (GO:0034272)

Organism: Homo sapiens
Source: miEAA, GO Annotations indirect mature

microRNAs (40):
hsa-miR-100-5p hsa-miR-1226-3p hsa-miR-124-5p hsa-miR-129-5p hsa-miR-149-5p hsa-miR-192-5p hsa-miR-199a-5p hsa-miR-216a-5p hsa-miR-216b-5p hsa-miR-221-3p hsa-miR-26a-5p hsa-miR-26b-5p hsa-miR-29b-2-5p hsa-miR-30a-3p hsa-miR-30a-5p hsa-miR-30b-3p hsa-miR-30b-5p hsa-miR-30c-5p hsa-miR-30d-5p hsa-miR-30e-5p hsa-miR-3148 hsa-miR-330-3p hsa-miR-34a-5p hsa-miR-376b-3p hsa-miR-3978
hsa-miR-4272 hsa-miR-4635 hsa-miR-4699-5p hsa-miR-4709-3p hsa-miR-503-5p hsa-miR-5087 hsa-miR-548e-5p hsa-miR-5579-5p hsa-miR-5583-3p hsa-miR-6124 hsa-miR-659-3p hsa-miR-8068 hsa-miR-9-5p hsa-miR-935 hsa-miR-98-5p
